Sodium/potassium transport (Na/K trans)
Therapeutic Target Database, clinical trial target



Drugs by highest clinical status
Phase 3: Alilusem (modulator)
